negative regulation of protein-containing complex disassembly (GO:0043242)
Homo sapiens, miEAA, GO Annotations indirect mature

microRNAs (60):
hsa-miR-1233-5p hsa-miR-124-3p hsa-miR-125b-5p hsa-miR-1273h-5p hsa-miR-130a-3p hsa-miR-143-3p hsa-miR-149-3p hsa-miR-155-3p hsa-miR-16-5p hsa-miR-17-5p hsa-miR-181a-5p hsa-miR-187-3p hsa-miR-19a-3p hsa-miR-203a-3p hsa-miR-22-3p hsa-miR-24-3p hsa-miR-30b-3p hsa-miR-30c-1-3p hsa-miR-30c-2-3p hsa-miR-3122 hsa-miR-3178 hsa-miR-335-5p hsa-miR-34a-5p hsa-miR-3689a-3p hsa-miR-3689b-3p
hsa-miR-3689c hsa-miR-383-3p hsa-miR-3913-5p hsa-miR-3937 hsa-miR-4284 hsa-miR-4486 hsa-miR-4493 hsa-miR-4505 hsa-miR-4508 hsa-miR-450a-1-3p hsa-miR-4514 hsa-miR-452-5p hsa-miR-4645-5p hsa-miR-4673 hsa-miR-4692 hsa-miR-4728-5p hsa-miR-4755-3p hsa-miR-548m hsa-miR-5787 hsa-miR-605-3p hsa-miR-6126 hsa-miR-6513-5p hsa-miR-675-5p hsa-miR-6779-5p hsa-miR-6780a-5p
hsa-miR-6785-5p hsa-miR-6788-5p hsa-miR-6799-5p hsa-miR-6808-5p hsa-miR-6883-5p hsa-miR-6893-5p hsa-miR-7106-5p hsa-miR-7977 hsa-miR-887-5p hsa-miR-940
